Organism: Homo sapiens
Source: DSigDB
Evidence: ChEMBL activity

Targets (2):
- CYP1A2 (cytochrome P450 family 1 subfamily A member 2): AC50 1000.0 nM
- CYP2D6 (cytochrome P450 family 2 subfamily D member 6 (gene/pseudogene)): Potency 3162.3 nM; AC50 3162.28 nM

Compound: VER-3323
